3-hydroxy-2-methylbutyryl-CoA dehydrogenase activity
Canis lupus familiaris, Gene Ontology annotations

Catalysis of the reaction: NAD+ + 2-methyl-3-hydroxybutyryl-CoA = NADH + H+ + 2-methylaceto-acetyl-CoA.

Identifier: GO:0047015
Parent terms: is a oxidoreductase activity, acting on the CH-OH group of donors, NAD or NADP as acceptor
Aspect: molecular function
Evidence codes: IEA electronic annotation

Genes annotated directly (1):
- HSD17B10 (hydroxysteroid 17-beta dehydrogenase 10): enables, IEA
